Disease: Osteogenesis imperfecta type 3
Species: Homo sapiens
Database: Orphanet rare diseases and associated genes
Description: A severe type form osteogenesis imperfecta characterized by increased bone fragility and low bone mass clinically manifesting as susceptibility to bone fractures, severe short stature, a triangular face, moderate to severe scoliosis, blue or blue-grey sclera, and dentinogenesis imperfecta.
Identifier: ORPHA:216812
Parent terms: is a Osteogenesis imperfecta; is a Rare disease with dentinogenesis imperfecta; is a Rare disorder with pigmented sclera

Associated genes (13):
- TENT5A (terminal nucleotidyltransferase 5A): disease-causing germline mutation(s) (loss of function), PMID:29358272
- SERPINH1 (serpin family H member 1): disease-causing germline mutation(s), PMID:21438135
- CRTAP (cartilage associated protein): disease-causing germline mutation(s), PMID:21438135
- COL1A2 (collagen type I alpha 2 chain): disease-causing germline mutation(s), PMID:21438135 PMID:20301472
- SERPINF1 (serpin family F member 1): disease-causing germline mutation(s), PMID:21353196 PMID:25046257
- MBTPS2 (membrane bound transcription factor peptidase, site 2): disease-causing germline mutation(s), PMID:27380894
- FKBP10 (FKBP prolyl isomerase 10): disease-causing germline mutation(s), PMID:21438135 PMID:25046257
- WNT1 (Wnt family member 1): disease-causing germline mutation(s) (loss of function), PMID:23499310 PMID:25046257
- PPIB (peptidylprolyl isomerase B): disease-causing germline mutation(s), PMID:21438135
- CREB3L1 (cAMP responsive element binding protein 3 like 1): disease-causing germline mutation(s), PMID:24079343
- BMP1 (bone morphogenetic protein 1): disease-causing germline mutation(s), PMID:22052668
- P3H1 (prolyl 3-hydroxylase 1): disease-causing germline mutation(s), PMID:21438135
- COL1A1 (collagen type I alpha 1 chain): disease-causing germline mutation(s), PMID:21438135 PMID:20301472
